Organism: Rattus norvegicus
Source: Gene Ontology annotations
Aspect: biological process
Evidence codes: IMP mutant phenotype

Genes annotated directly (3):
- Map2 (microtubule-associated protein 2): involved in, IMP (occurs in sensory neuron of dorsal root ganglion; occurs in axon hillock; occurs in hippocampal neuron; occurs in axon initial segment) PMID:28426968
- Mecp2 (methyl CpG binding protein 2): involved in, IMP PMID:22127389
- Trim46 (tripartite motif-containing 46): involved in, IMP (occurs in sensory neuron of dorsal root ganglion) PMID:28426968

GO term: positive regulation of anterograde dense core granule transport
Any process that activates or increases the frequency, rate or extent of anterograde dense core granule transport.
Identifier: GO:1901953
Synonyms: up regulation of anterograde dense core granule transport; up-regulation of anterograde dense core granule transport; upregulation of anterograde dense core granule transport
Parent terms: is a positive regulation of vesicle transport along microtubule; is a regulation of anterograde dense core granule transport; is a positive regulation of dense core granule transport
Regulates: positively regulates anterograde neuronal dense core vesicle transport
